microRNA set: TGM7
Species: Homo sapiens
Database: miEAA, miRTarBase mature

microRNAs (1):
hsa-miR-148b-3p
